3',5'-cyclic-AMP phosphodiesterase activity
Dictyostelium discoideum, Gene Ontology annotations

Catalysis of the reaction: 3',5'-cyclic AMP + H2O = AMP + H+.

Identifier: GO:0004115
Synonyms: 3',5' cAMP-specific phosphodiesterase activity; 3',5'-cAMP-specific phosphodiesterase activity; 3',5'-cyclic-AMP-specific phosphodiesterase activity; adenosine 3',5'-cyclophosphate-specific phosphodiesterase activity; cAMP-specific phosphodiesterase activity; cyclic AMP-specific phosphodiesterase activity
Parent terms: is a 3',5'-cyclic-nucleotide phosphodiesterase activity
Aspect: molecular function
Evidence codes: IBA biological aspect of ancestor; IDA direct assay; IEA electronic annotation; IGI genetic interaction; IMP mutant phenotype

Genes annotated directly (6):
- pdeE (beta-lactamase domain-containing protein): enables, IMP PMID:12198158; IDA PMID:12574165; IEA
- pde3 (cGMP-specific phosphodiesterase): enables, IBA
- pde4 (cAMP-specific phosphodiesterase): enables, IMP PMID:16644729; IEA; IBA
- regA (cAMP phosphodiesterase): enables, IMP PMID:15752425; IDA PMID:9435289; IEA; IBA
- pdsA (cAMP phosphodiesterase): enables, IMP PMID:17040207; IDA PMID:6265455; IEA; IBA
- pde7 (cAMP phosphodiesterase): enables, IGI with pdsA PMID:17040207; IEA; IBA
